PMC3202104__F2
Homo sapiens, Harmonizome dataset PFOCR Pathway Figure Associations 2024

EBV infection impacts on cell death and survival pathways in GC B cells (Pathway Figure Optical Character Recognition, )

Study: PMC3202104
Link: https://pfocr.wikipathways.org/figures/PMC3202104__F2.html
Set type: pathway
Association: protein-pathway associations extracted from figures in published literature
Measurement: association by literature curation

Genes (8):
BAX, BCR, BIK, CD40, FADD, FAS, SMAD2, SMAD4
